Organism: Homo sapiens
Source: miEAA, miRPathDB GO Biological process mature

microRNAs (3):
- hsa-miR-146a-5p
- hsa-miR-16-5p
- hsa-miR-21-5p

microRNA set: negative regulation of interleukin-17 production
